# BIOCARTA_IL2_PATHWAY

Organism: Homo sapiens
Source: MSigDB C2, Enrichment Map gene sets

Genes (20):
- CSNK2A1 (casein kinase 2 alpha 1)
- FOS (Fos proto-oncogene, AP-1 transcription factor subunit)
- GRB2 (growth factor receptor bound protein 2)
- HRAS (HRas proto-oncogene, GTPase)
- IL2 (interleukin 2)
- IL2RA (interleukin 2 receptor subunit alpha)
- IL2RB (interleukin 2 receptor subunit beta)
- IL2RG (interleukin 2 receptor subunit gamma)
- JAK1 (Janus kinase 1)
- JAK3 (Janus kinase 3)
- JUN (Jun proto-oncogene, AP-1 transcription factor subunit)
- LCK (LCK proto-oncogene, Src family tyrosine kinase)
- MAP2K1 (mitogen-activated protein kinase kinase 1)
- MAPK3 (mitogen-activated protein kinase 3)
- MAPK8 (mitogen-activated protein kinase 8)
- RAF1 (Raf-1 proto-oncogene, serine/threonine kinase)
- SHC1 (SHC adaptor protein 1)
- SOS1 (SOS Ras/Rac guanine nucleotide exchange factor 1)
- STAT5B (signal transducer and activator of transcription 5B)
- SYK (spleen associated tyrosine kinase)
